Organism: Gallus gallus
Source: Gene Ontology annotations
Aspect: cellular component
Evidence codes: IEA electronic annotation

Genes annotated directly: part of, IEA (4):
CFLAR, CASP8, FADD, CASP10

GO term: ripoptosome
A protein complex whose core components are the receptor-interacting serine/threonine-protein kinases RIPK1 and RIPK3 (also called RIP1 and RIP3). Formation of the ripoptosome can induce an extrinsic apoptotic signaling pathway or a necroptotic signaling pathway. The composition of this protein complex may depend on several factors including nature of the signal, cell type and more.
Identifier: GO:0097342
Parent terms: is a catalytic complex; part of cytosol
